non-membrane spanning protein tyrosine kinase activity
Macaca mulatta, Gene Ontology annotations

Catalysis of the reaction: ATP + protein L-tyrosine = ADP + protein L-tyrosine phosphate by a non-membrane spanning protein.

Identifier: GO:0004715
Parent terms: is a protein tyrosine kinase activity
Aspect: molecular function
Evidence codes: IBA biological aspect of ancestor; IEA electronic annotation

Genes annotated directly: enables, IEA; IBA (14):
- BLK (BLK proto-oncogene, Src family tyrosine kinase)
- FGR (FGR proto-oncogene, Src family tyrosine kinase)
- FRK (fyn related Src family tyrosine kinase)
- JAK1 (Janus kinase 1)
- JAK3 (Janus kinase 3)
- LCK (LCK proto-oncogene, Src family tyrosine kinase)
- LYN (LYN proto-oncogene, Src family tyrosine kinase)
- PKDCC (protein kinase domain containing, cytoplasmic)
- PTK2 (protein tyrosine kinase 2)
- PTK2B (protein tyrosine kinase 2 beta)
- SRC (SRC proto-oncogene, non-receptor tyrosine kinase)
- TEC (tec protein tyrosine kinase)
- TYK2 (tyrosine kinase 2)
- YES1 (YES proto-oncogene 1, Src family tyrosine kinase)

Genes annotated directly: enables, IEA (18):
ABL1, ABL2, BAZ1B, DYRK1A, EIF2AK3, FER, FES, FYN, MTOR, PEAK1, RIPK2, STK16, SYK, TNK1, TNK2, WEE1, WEE2, ZAP70

Genes annotated directly: enables, IBA; IEA (12):
- BMX (BMX non-receptor tyrosine kinase)
- JAK2 (Janus kinase 2)
- BTK (Bruton tyrosine kinase)
- MATK (megakaryocyte-associated tyrosine kinase)
- MELK (maternal embryonic leucine zipper kinase)
- CSK (C-terminal Src kinase)
- SRMS (src-related kinase lacking C-terminal regulatory tyrosine and N-terminal myristylation sites)
- PTK6 (protein tyrosine kinase 6)
- ITK (IL2 inducible T cell kinase)
- HCK (HCK proto-oncogene, Src family tyrosine kinase)
- STYK1 (serine/threonine/tyrosine kinase 1)
- LOC114669853
